# Apoptosis

Organism: Homo sapiens
Source: Enrichr library Elsevier Pathway Collection
Set type: genes taking part in a curated pathway
Resource: http://www.transgene.ru/disease-pathways/

Genes (77):
ACIN1, AIFM1, AKT1, APAF1, APP, ATM, BAD, BAK1, BAX, BBC3, BCL2, BCL2L1, BCL2L11, BCL2L2, BID, BIK, BIRC2, BIRC3, BIRC5, BOK, CASP10, CASP2, CASP3, CASP4, CASP7,
CASP8, CASP8AP2, CASP9, CFLAR, CHEK2, CRADD, CYCS, DAPK1, DAXX, DFFA, DFFB, DIABLO, EDAR, EDARADD, ENDOG, FADD, FAF1, FAS, FASLG, GAS2, GSN, HTRA2, HUWE1, MAP2K7, MAP3K5,
MAP3K7, MAPK8, MCL1, MDM2, NGF, NGFR, NOXA1, PARP1, RIPK1, ROCK1, SPTAN1, TNF, TNFRSF10A, TNFRSF10B, TNFRSF10C, TNFRSF10D, TNFRSF1A, TNFRSF25, TNFRSF6B, TNFSF10, TNFSF12, TNFSF15, TP53, TP53AIP1, TRADD,
TRAF2, XIAP
